Organism: Mus musculus
Source: Mouse Genome Informatics, Mammalian Phenotype annotations of single-gene genotypes

Genes whose perturbation gives this phenotype (3):
- Insm1 (insulinoma-associated 1): Insm1<tm1Cbm>/Insm1<tm2.1Cbm> PMID:24227653; Insm1<tm1Cbm>/Insm1<tm1Cbm> PMID:24227653
- Lep (leptin): Lep<tm1.2Gvcao>/Lep<tm1.2Gvcao> PMID:25116704
- Pcsk2 (proprotein convertase subtilisin/kexin type 2): Pcsk2<tm1Dfs>/Pcsk2<tm1Dfs> PMID:12697744

Further genes annotated to more specific terms (107):
Med1, Prop1, Egr1, Npc1, Drd2, Crebrf, Clock, Ghrh, Kiss1, a, Cort, Nos1, Ptger1, Pgr, Socs2, Pomc, Ggt1, Ctcf, Nr3c1, Sst, Inha, Nhlh2, Trhr, Fshb, Pde8b,
Ccdc6, Ar, Ntrk2, Cga, Tbx19, Hmx3, Zfhx3, Guf1, Npepps, Cdk4, St3gal4, Trh, Pitx2, Acvr2a, Rasgrf1, Tnfaip3, Pax6, Jund, Lin28a, Trpc5, Sox2, Ddx20, Usp26, Vip, Crtc1,
Stat3, Lhx3, Esr1, Lif, Igsf1, Sod1, Ghr, Mir205hg, Mir205, Gnrh1, Bicra, Ube2q1, Hmx2, Six6, Avpr1b, Gabrb1, Vgf, Pou1f1, Mirc33, Phf6, Ptger3, Cpe, Brs3, Tacr2, Adcyap1,
Prl, Kiss1r, Mbd5, Amh, Tacr3, Igf1, Prokr2, Rims2, Sox3, Mboat4, Lats1, Sirt1, Lepr, Pcsk1, Chd7, Tac2, Npffr1, Serp1, Fgf21, Gnrhr, Mark2, Foxn1, Dio3, Otx2, Nupr1,
Nr1h3, Stub1, Slc30a10, Ghrhr, Lhcgr, Irs2, Lhx4

Phenotype: decreased pituitary hormone level
less than the expected amount of any of the pituitary hormones in the blood or tissues
Identifier: MP:0003972
Synonyms: decreased pituitary levels of pituitary hormone; reduced pituitary hormone level
Parent terms: is a abnormal pituitary hormone level; is a decreased hormone level
Child terms with annotated genes: decreased circulating pituitary hormone level (86); decreased adrenocorticotropin level (18); decreased follicle stimulating hormone level (40); decreased luteinizing hormone level (33); decreased thyroid-stimulating hormone level (15); decreased growth hormone level (35); decreased prolactin level (27)
